Disease: Hermansky-Pudlak syndrome 7
Species: Xenopus laevis
Database: Alliance of Genome Resources disease annotations
Description: A Hermansky-Pudlak syndrome that has material basis in homozygous mutation in the DTNBP1 gene on chromosome 6p22.3.
Identifier: DOID:0060545
Synonyms: DTNBP1-RELATED CONDITION; HPS7
Parent terms: is a Hermansky-Pudlak syndrome
Evidence codes: IEA electronic annotation

Associated genes (2):
- dtnbp1.L (dystrobrevin binding protein 1 L homeolog): implicated via orthology, IEA based on DTNBP1 (Hsa)
- dtnbp1.S (dystrobrevin binding protein 1 S homeolog): implicated via orthology, IEA based on DTNBP1 (Hsa)
